# Encephalocele

Organism: Rattus norvegicus
Source: Rat Genome Database disease ontology annotations
Evidence codes: ISO sequence orthology

Brain tissue herniation through a congenital or acquired defect in the skull. The majority of congenital encephaloceles occur in the occipital or frontal regions. Clinical features include a protuberant mass that may be pulsatile. The quantity and location of protruding neural tissue determines the type and degree of neurologic deficit. Visual defects, psychomotor developmental delay, and persistent motor deficits frequently occur.

Genes annotated directly (10):
- Cc2d2a (coiled-coil and C2 domain containing 2A): ISO from ClinVar PMID:16199547
- Cep290 (centrosomal protein 290): ISO from ClinVar PMID:16199547
- Cplane1 (ciliogenesis and planar polarity effector complex subunit 1): ISO from ClinVar PMID:25741868
- Dnai3 (dynein axonemal intermediate chain 3): ISO from ClinVar PMID:29285825
- Megf8 (multiple EGF-like-domains 8): ISO from ClinVar PMID:25741868
- Pibf1 (progesterone immunomodulatory binding factor 1): ISO from ClinVar PMID:25741868
- Rere (arginine-glutamic acid dipeptide repeats): ISO from ClinVar PMID:25741868
- Rpgrip1l (Rpgrip1-like): ISO PMID:17558409
- Szt2 (SZT2 subunit of KICSTOR complex): ISO from ClinVar PMID:23932106
- Tmem17 (transmembrane protein 17): ISO from ClinVar

Further genes annotated to more specific terms (20):
Tmem216, Slc19a1, Tmem67, Mks1, Col18a1, Rlig1, Tmem67<wpk>, Tmem107, Tctn2, Tmem218, B9d1, Pak2, Set, Tctn1, B9d2, Alx4, Fto, Kif14, Msx2, Slc16a2

Identifier: DOID:9000983
Synonyms: Acquired Encephalocele; Acquired Encephaloceles; Bifid Cranium; Bifid Craniums; Cephalocele; Cephaloceles
Parent terms: is a neural tube defect; is a enterocele
Child terms with annotated genes: parietal foramina (3); Meckel syndrome 12 (1); Meckel syndrome 1 (12); Meckel syndrome 2 (1); Meckel syndrome 3 (2); Meckel syndrome 4 (2); Meckel syndrome 5 (1); Meckel syndrome 6 (3); Meckel syndrome 13 (1); Knobloch Syndrome (4)
